Category: mRNA functions: methylation: other
Species: Caenorhabditis elegans
Database: WormCat

Genes (4):
R74.7, C06E1.9, fib-1, nsun-1
